# MP:0004884 abnormal testis physiology

Organism: Mus musculus
Source: Enrichr library MGI Mammalian Phenotype 2017
Set type: genes associated with a phenotype

Genes (9):
Acsbg1, Celf1, Csf1, Fads2, Ldhc, Lgr4, Nr0b2, Slc14a1, Tnf
